Organism: Homo sapiens
Source: ChEA3 tissue library, skin
Content: genes co-expressed with the factor in samples of this tissue

Co-expressed genes (300):
KRT18P31, USP15, MTCO1P27, RP11-815I9.5, SNRPGP9, OTULIN, HMGB1P19, DEPDC7, CYP4A22, TAS2R13, PATE3, AC004920.2, CHD9, ZNF286B, LRRC74BNL, HIGD1AP1, LY6G5B, NDUFA5P11, THAP3, RP11-640N20.1, KANSL2, ZNF549, AP000347.4, RP11-1060J15.5, RP11-834C11.7,
RPL12P20, ZNF789, PMM2, ZNF33A, HHIPL2, NANOS1, RP3-520B18.1, KIAA2012, NAGK, RP11-147I3.1, NOC3L, IGSF6, SLC27A5, RP11-332O19.2, RP1-290F12.3, RP11-1023L17.1, CYP27C1, AF011889.5, AC011290.5, RP11-403I13.4, RASSF4, AOPEP, COA1, HINFP, SLC2A5,
ZNF791, AP3B2, CTD-2347I17.1, CH17-39B16.1, L3MBTL1, INPP5B, STAG3L5P, SSBP2, NBPF9, AC011295.1, HBP1, ACOT11, RP11-474L11.5, TBC1D12, ZNF552, EIF4A1P1, NEURL1, RP11-331F4.4, KCNB1, HYAL3, MPV17L, ARSG, MRPL57, FAM47E, RGPD8,
RP11-158L12.2, NDUFA9, RP11-478C6.2, WDR73, CTCFL, MED18, GFOD2, NIBAN3, RP11-515E23.1, GLRXP1, CDH15, ZNF506, ZNF562, ATG7, STKLD1, GADL1, AP4S1, RBM4, KB-1205A7.1, AC017078.1, RDH16, ANKRD16, NPRL2, AC019129.1, RGPD5,
TIGD1, ASH1L, CCDC125, RP11-286N22.8, SRIP2, CTC-534B23.1, LLPH, RP11-9J18.1, LAX1, ZNF814, AP000347.2, ZNF141, CTC-571O20.1, C12orf76, CHURC1, A1BG, GUSBP2, LIX1L, OLA1P3, MEI1, COX5B, WHAMMP3, R3HCC1L, EML6, DACT3,
RP11-75A9.3, RP11-674I16.1, SLC2A3P4, ZNF124, KCNAB1, CTD-2194F4.2, RPAIN, SMYD4, KLHL6, CTA-215D11.4, ZBED6, AF013593.1, STAG3L3, HYPK, GTF2IRD2, GATAD1, MCMDC2, SLC25A33, RPS6KL1, YWHAQP5, COX4I1P1, RP4-778K6.1, ZSCAN25, RP11-1085N6.1, GSTK1,
AMN1, VMP1, CNKSR3, AKAP9, NRDE2, MRPS14, SFXN5, ZNF442, SYNE1, SERPINA10, RUFY3, HERC1, PIK3C3, RP11-244E17.1, SWSAP1, PLEKHM1P1, RP11-568K15.1, RP11-44D5.1, AKAP13, POLR2J4, AC008072.1, LCN15, TMEM236, POLR2J2, LINC00680,
RRP8, WTIP, PCSK7, HIGD1AP12, ZNF460, RIT1, SPRYD4, POLR2J3, RP11-169L17.3, FAM227B, FPR2, NBPF19, EFCAB13, C4BPB, SLC14A2, SMAGP, MOV10L1, NAIF1, PHF20L1, CCL5, MTO1, ZDHHC4P1, TTC14, ZNF670-ZNF695, ZNF283,
RASGRP3, LRMDA, CTC-539A10.7, AL023806.1, RP11-397G5.2, FER1L4, RP11-456A14.1, ZNF587, SLC30A2, UNC80, ZNHIT1, RO60, SLAMF6, CCDC71L, ACAP1, CYB5R4, PDE6A, STPG1, ZNF383, SPACA6, IFT20, AC004813.1, MDM4, G6PC1, RP11-124L9.2,
ELOC, ERVW-1, AC005776.1, MED17, SPN, NBPF10, SMIM7, GS1-259H13.7, GALR1, RP11-1K3.1, DMXL2, CTD-2554C21.2, CIART, USE1, ERVK3-1, FRG1, USP8, AAK1, REV3L, CTSW, RPS27L, ZNF417, RP11-484L7.2, EMC3, RP11-290L1.4,
TRMT44, TTC34, ZBTB37, ARHGAP10, AGBL1, EFCAB12, ZNF317, SETDB2, ARIH2OS, NUDT19P5, ANKRD20A19P, ZNF329, CCDC159, SNAPIN, PKD1L2, ID2, ACTL11P, RRN3P1, RPL13P6, CXCR6, MRPS21, RP11-462B18.3, RP11-466F5.6, GCC2, RP11-153I24.5,
GOLGA2P5, HSFY1, FKBP11, SYS1, RP11-492D6.3, ORAI2, RP11-1415C14.3, RCSD1, ODCP, GATA2, APOL4, IYD, ELMO1, IGLL1, CCDC57, RP11-392O18.2, IGFL4, FLJ42102, RPS16P5, CCNT2, GTF2IRD2B, RP11-260N14.1, GALK2, LY9, USP34

Transcription factor: ZNF394 (zinc finger protein 394)
